# D-glucose transmembrane transporter activity

Organism: Bos taurus
Source: Gene Ontology annotations
Aspect: molecular function
Evidence codes: IBA biological aspect of ancestor; IEA electronic annotation; ISS sequence or structural similarity

Enables the transfer of the D-enantiomer of the hexose monosaccharide glucose from one side of a membrane to the other.

Genes annotated directly (9):
- FDFT1 (farnesyl-diphosphate farnesyltransferase 1): enables, IEA
- LOC538810 (solute carrier family 2, facilitated glucose transporter member 3-like): enables, IEA; IBA
- SLC2A10 (solute carrier family 2 member 10): enables, IBA; IEA
- SLC2A11 (solute carrier family 2 member 11): enables, IBA; IEA
- SLC2A12 (solute carrier family 2 member 12): enables, IBA
- SLC2A5 (solute carrier family 2 (facilitated glucose/fructose transporter), member 5): enables, IBA
- SLC2A8 (solute carrier family 2 member 8): enables, IBA; IEA; ISS
- SLC2A9 (solute carrier family 2 member 9): enables, IEA
- SLC5A1 (solute carrier family 5 member 1): enables, IEA

Genes annotated directly: enables, IEA; ISS; IBA (4):
SLC2A1, SLC2A2, SLC2A3, SLC2A4

Further genes annotated to more specific terms (3):
SLC45A1, SLC5A11, SLC5A3

Identifier: GO:0055056
Parent terms: is a hexose transmembrane transporter activity
Child terms with annotated genes: D-glucose:proton symporter activity (1); D-glucose:sodium symporter activity (3); D-glucose uniporter activity (1)
